Organism: Aspergillus nidulans FGSC A4
Source: Gene Ontology annotations
Aspect: molecular function
Evidence codes: IBA biological aspect of ancestor; IEA electronic annotation

Genes annotated directly (4):
- AN1951: enables, IEA
- ANIA_00109 (uncharacterized protein): enables, IBA
- ANIA_05779 (U2 snRNP complex subunit MSL1): enables, IBA
- ANIA_06903 (U1 small nuclear ribonucleoprotein 70 kDa): enables, IBA; IEA

GO term: U1 snRNA binding
Binding to a U1 small nuclear RNA (U1 snRNA).
Identifier: GO:0030619
Parent terms: is a snRNA binding
